Organism: Mus musculus
Source: Mouse Genome Informatics, Mammalian Phenotype annotations of single-gene genotypes

Genes whose perturbation gives this phenotype (12):
- Prkab1 (protein kinase, AMP-activated, beta 1 non-catalytic subunit): Prkab1<tm1b(KOMP)Wtsi>/Prkab1<tm1b(KOMP)Wtsi> PMID:27666489
- Foxp2 (forkhead box P2): Foxp2<tm2.2Woen>/Foxp2<+> PMID:19490899
- Cpox (coproporphyrinogen oxidase): Cpox<Rbc16>/Cpox<+> PMID:28600349
- Il18bp (interleukin 18 binding protein): Il18bp<tm1.1(KOMP)Vlcg>/Il18bp<tm1.1(KOMP)Vlcg> PMID:29295842
- Slc40a1 (solute carrier family 40 (iron-regulated transporter), member 1): Slc40a1<ffe>/Slc40a1<+> PMID:17289807; Slc40a1<tm1.1Mmfe>/Slc40a1<tm1.1Mmfe> PMID:25100063; Slc40a1<tm1.1Mmfe>/Slc40a1<+> PMID:25100063
- Tfr2 (transferrin receptor 2): Tfr2<m1Btlr>/Tfr2<m1Btlr>
- Ireb2 (iron responsive element binding protein 2): Ireb2<tm1Roua>/Ireb2<tm1Roua> PMID:11175792; Ireb2<tm1.1Eal>/Ireb2<tm1.1Eal> PMID:24896637
- Slc48a1 (solute carrier family 48 (heme transporter), member 1): Slc48a1<em1Ih>/Slc48a1<em1Ih> PMID:31571584
- Hmox1 (heme oxygenase 1): Hmox1<tm1Poss>/Hmox1<tm1Poss> PMID:9380735
- Hamp (hepcidin antimicrobial peptide): Hamp<tm1Svl>/Hamp<tm1Svl> PMID:16574947
- Cp (ceruloplasmin): Cp<tm1Hrs>/Cp<tm1Hrs> PMID:10485908
- Fth1 (ferritin heavy polypeptide 1): Fth1<tm1Cbea>/Fth1<+> PMID:11468145

Phenotype: increased circulating ferritin level
elevated concentration in the blood of ferritin, a ubiquitous intracellular protein that stores iron and releases it in a controlled fashion; some ferritin is also found in the blood and is measured in tests for overall iron levels, anemia and chronic diseases
Identifier: MP:0011890
Synonyms: hyperferritinaemia; hyperferritinemia
Parent terms: is a abnormal circulating ferritin level; is a increased circulating protein level
